# WAY-327530

Organism: Homo sapiens
Source: Probes & Drugs

Targets (9):
- MAPT (microtubule associated protein tau): biochemical pActivity 4.5
- HPGD (15-hydroxyprostaglandin dehydrogenase): biochemical pActivity 4.85
- KDM4E (lysine demethylase 4E): biochemical pActivity 5.05
- FTL (ferritin light chain): biochemical pActivity 4.45
- GAA (alpha glucosidase): biochemical pActivity 4.95
- NPSR1 (neuropeptide S receptor 1): biochemical pActivity 5.0
- POLB (DNA polymerase beta): biochemical pActivity 4.8
- SMN1 (survival of motor neuron 1, telomeric): biochemical pActivity 4.75
- ALDH1A1 (aldehyde dehydrogenase 1 family member A1): biochemical pActivity 4.4
